Structure: embryonic head sensory system
Species: Drosophila melanogaster
Database: Alliance of Genome Resources curated wild-type expression
Description: Sensory system of the embryonic head.
Identifier: FBbt:00005828
Parent terms: is a embryonic sensory system

Genes expressed here (288):
- acj6: (embryonic stage 16, RNA in situ); (embryonic stage 14, RNA in situ); 2 more
- Act5C: (embryonic stage 15, RNA in situ); (embryonic stage 13, RNA in situ); 2 more
- Agps: (embryonic stage 13, RNA in situ); (embryonic stage 15, RNA in situ); 2 more
- alpha-Spec: (embryonic stage 16, RNA in situ); (embryonic stage 13, RNA in situ); 2 more
- amon: (embryonic stage 13, RNA in situ); (embryonic stage 15, RNA in situ); 2 more
- AnxB10 (Annexin B10): (embryonic stage 16, RNA in situ); (embryonic stage 15, RNA in situ); 2 more
- Aplip1: (embryonic stage 14, RNA in situ); (embryonic stage 13, RNA in situ); 2 more
- ara: (embryonic stage 15, RNA in situ); (embryonic stage 13, RNA in situ); 2 more
- ase: (embryonic stage 15, RNA in situ); (embryonic stage 16, RNA in situ); 2 more
- Atat: (embryonic stage 16, RNA in situ); (embryonic stage 13, RNA in situ); 2 more
- Atet: (embryonic stage 13, RNA in situ); (embryonic stage 14, RNA in situ); 2 more
- B-H1 (BarH1): (embryonic stage 13, RNA in situ); (embryonic stage 15, RNA in situ); 2 more
- B-H2: (embryonic stage 15, RNA in situ); (embryonic stage 13, RNA in situ); 2 more
- babos: (embryonic stage 14, RNA in situ); (embryonic stage 16, RNA in situ); 2 more
- bero: (embryonic stage 16, RNA in situ); (embryonic stage 13, RNA in situ); 2 more
- bi: (embryonic stage 14, RNA in situ); (embryonic stage 13, RNA in situ); 2 more
- BicD: (embryonic stage 14, RNA in situ); (embryonic stage 13, RNA in situ); 2 more
- Bili: (embryonic stage 15, RNA in situ); (embryonic stage 16, RNA in situ); 2 more
- Blimp-1: (embryonic stage 15, RNA in situ); (embryonic stage 13, RNA in situ); 2 more
- boly: (embryonic stage 14, RNA in situ); (embryonic stage 13, RNA in situ); 2 more
- bowl: (embryonic stage 15, RNA in situ); (embryonic stage 14, RNA in situ); 2 more
- bru3: (embryonic stage 13, RNA in situ); (embryonic stage 15, RNA in situ); 2 more
- brwl: (embryonic stage 16, RNA in situ); (embryonic stage 13, RNA in situ); 2 more
- bsk: (embryonic stage 14, RNA in situ); (embryonic stage 16, RNA in situ); 2 more
- Bug22: (embryonic stage 16, RNA in situ); (embryonic stage 15, RNA in situ); 2 more
- Cad74A: (embryonic stage 15, RNA in situ); (embryonic stage 14, RNA in situ); 2 more
- Cam: (embryonic stage 15, RNA in situ) PMID:1280154; (embryonic stage 16, RNA in situ) PMID:1280154; 1 more
- CanB (Calcineurin B): (embryonic stage 13, RNA in situ); (embryonic stage 15, RNA in situ); 2 more
- cato: (embryonic stage 13, RNA in situ); (embryonic stage 14, RNA in situ); 2 more
- caup: (embryonic stage 15, RNA in situ); (embryonic stage 16, RNA in situ); 2 more
- Cbp53E (Calbindin 53E): (embryonic stage 15, RNA in situ); (embryonic stage 16, RNA in situ); 2 more
- CenG1A: (embryonic stage 13, RNA in situ); (embryonic stage 15, RNA in situ); 2 more
- CG10064: (embryonic stage 13, RNA in situ); (embryonic stage 14, RNA in situ); 2 more
- CG10413 (uncharacterized protein): (embryonic stage 15, RNA in situ); (embryonic stage 14, RNA in situ); 2 more
- CG10702: (embryonic stage 15, RNA in situ); (embryonic stage 16, RNA in situ); 2 more
- CG10804 (uncharacterized protein): (embryonic stage 15, RNA in situ); (embryonic stage 13, RNA in situ); 2 more
- CG10958: (embryonic stage 13, RNA in situ); (embryonic stage 16, RNA in situ); 2 more
- CG11041: (embryonic stage 13, RNA in situ); (embryonic stage 15, RNA in situ); 2 more
- CG11275: (embryonic stage 15, RNA in situ); (embryonic stage 16, RNA in situ); 2 more
- CG1136: (embryonic stage 16, RNA in situ); (embryonic stage 15, RNA in situ); 2 more
- CG11426: (embryonic stage 16, RNA in situ); (embryonic stage 15, RNA in situ); 2 more
- CG12869: (embryonic stage 15, RNA in situ); (embryonic stage 14, RNA in situ); 2 more
- CG12911: (embryonic stage 15, RNA in situ); (embryonic stage 13, RNA in situ); 2 more
- CG13043: (embryonic stage 15, RNA in situ); (embryonic stage 13, RNA in situ); 2 more
- CG13203: (embryonic stage 16, RNA in situ); (embryonic stage 13, RNA in situ); 2 more
- CG13305: (embryonic stage 15, RNA in situ); (embryonic stage 16, RNA in situ); 2 more
- CG13318: (embryonic stage 13, RNA in situ); (embryonic stage 14, RNA in situ); 2 more
- CG13362: (embryonic stage 15, RNA in situ); (embryonic stage 14, RNA in situ); 2 more
- CG13532: (embryonic stage 13, RNA in situ); (embryonic stage 15, RNA in situ); 2 more
- CG13643: (embryonic stage 14, RNA in situ); (embryonic stage 15, RNA in situ); 2 more
- CG13893: (embryonic stage 13, RNA in situ); (embryonic stage 16, RNA in situ); 2 more
- CG13928: (embryonic stage 15, RNA in situ); (embryonic stage 13, RNA in situ); 2 more
- CG14042: (embryonic stage 13, RNA in situ); (embryonic stage 14, RNA in situ); 2 more
- CG14186: (embryonic stage 15, RNA in situ); (embryonic stage 13, RNA in situ); 2 more
- CG14253 (uncharacterized protein): (embryonic stage 13, RNA in situ); (embryonic stage 15, RNA in situ); 2 more
- CG14762: (embryonic stage 13, RNA in situ); (embryonic stage 16, RNA in situ); 2 more
- CG14866 (uncharacterized protein): (embryonic stage 16, RNA in situ); (embryonic stage 13, RNA in situ); 2 more
- CG14868: (embryonic stage 16, RNA in situ); (embryonic stage 15, RNA in situ); 2 more
- CG14883: (embryonic stage 16, RNA in situ); (embryonic stage 14, RNA in situ); 2 more
- CG14968: (embryonic stage 14, RNA in situ); (embryonic stage 13, RNA in situ); 2 more
- CG15097: (embryonic stage 16, RNA in situ); (embryonic stage 13, RNA in situ); 2 more
- CG15544: (embryonic stage 13, RNA in situ); (embryonic stage 15, RNA in situ); 2 more
- CG16789: (embryonic stage 13, RNA in situ); (embryonic stage 14, RNA in situ); 2 more
- CG16798: (embryonic stage 16, RNA in situ); (embryonic stage 13, RNA in situ); 2 more
- CG16984: (embryonic stage 13, RNA in situ); (embryonic stage 16, RNA in situ); 2 more
- CG17124: (embryonic stage 14, RNA in situ); (embryonic stage 16, RNA in situ); 2 more
- CG17549: (embryonic stage 16, RNA in situ); (embryonic stage 14, RNA in situ); 2 more
- CG17572 (uncharacterized protein): (embryonic stage 14, RNA in situ); (embryonic stage 13, RNA in situ); 2 more
- CG17724: (embryonic stage 14, RNA in situ); (embryonic stage 15, RNA in situ); 2 more
- CG18675: (embryonic stage 16, RNA in situ); (embryonic stage 14, RNA in situ); 2 more
- CG1910: (embryonic stage 15, RNA in situ); (embryonic stage 13, RNA in situ); 2 more
- CG2150: (embryonic stage 16, RNA in situ); (embryonic stage 13, RNA in situ); 2 more
- CG2818: (embryonic stage 13, RNA in situ); (embryonic stage 14, RNA in situ); 2 more
- CG30116: (embryonic stage 13, RNA in situ); (embryonic stage 14, RNA in situ); 2 more
- CG30271: (embryonic stage 16, RNA in situ); (embryonic stage 14, RNA in situ); 2 more
- CG3085: (embryonic stage 15, RNA in situ); (embryonic stage 16, RNA in situ); 2 more
- CG31036: (embryonic stage 15, RNA in situ); (embryonic stage 16, RNA in situ); 2 more
- CG31088: (embryonic stage 15, RNA in situ); (embryonic stage 14, RNA in situ); 2 more
- CG31676: (embryonic stage 15, RNA in situ); (embryonic stage 13, RNA in situ); 2 more
- CG3184: (embryonic stage 13, RNA in situ); (embryonic stage 16, RNA in situ); 2 more
- CG31872: (embryonic stage 16, RNA in situ); (embryonic stage 14, RNA in situ); 2 more
- CG3191: (embryonic stage 16, RNA in situ); (embryonic stage 14, RNA in situ); 2 more
- CG32006: (embryonic stage 16, RNA in situ); (embryonic stage 13, RNA in situ); 2 more
- CG32037 (uncharacterized protein): (embryonic stage 14, RNA in situ); (embryonic stage 16, RNA in situ); 2 more
- CG32052: (embryonic stage 16, RNA in situ) PMID:15304339
- CG32137 (uncharacterized protein): (embryonic stage 13, RNA in situ); (embryonic stage 15, RNA in situ); 2 more
- CG32354: (embryonic stage 14, RNA in situ); (embryonic stage 15, RNA in situ); 2 more
- CG3257: (embryonic stage 16, RNA in situ); (embryonic stage 14, RNA in situ); 2 more
- CG33178: (embryonic stage 16, RNA in situ); (embryonic stage 15, RNA in situ); 2 more
- CG3618: (embryonic stage 15, RNA in situ); (embryonic stage 16, RNA in situ); 2 more
- CG3703: (embryonic stage 13, RNA in situ); (embryonic stage 14, RNA in situ); 2 more
- CG4133: (embryonic stage 15, RNA in situ); (embryonic stage 16, RNA in situ); 2 more
- CG43066: (embryonic stage 16, RNA in situ); (embryonic stage 14, RNA in situ); 2 more
- CG43394: (embryonic stage 13, RNA in situ); (embryonic stage 14, RNA in situ); 2 more
- CG45075: (embryonic stage 16, RNA in situ); (embryonic stage 13, RNA in situ); 2 more
- CG45105: (embryonic stage 13, RNA in situ); (embryonic stage 15, RNA in situ); 2 more
- CG45263: (embryonic stage 15, RNA in situ); (embryonic stage 14, RNA in situ); 2 more
- CG5196: (embryonic stage 15, RNA in situ); (embryonic stage 16, RNA in situ); 2 more
- CG5359: (embryonic stage 13, RNA in situ); (embryonic stage 15, RNA in situ); 2 more
- CG5435 (uncharacterized protein): (embryonic stage 13, RNA in situ); (embryonic stage 16, RNA in situ); 2 more
- CG5446 (uncharacterized protein): (embryonic stage 13, RNA in situ); (embryonic stage 15, RNA in situ); 2 more
- CG5455: (embryonic stage 15, RNA in situ); (embryonic stage 14, RNA in situ); 2 more
- CG5966: (embryonic stage 15, RNA in situ); (embryonic stage 14, RNA in situ); 2 more
- CG6329: (embryonic stage 15, RNA in situ); (embryonic stage 16, RNA in situ); 2 more
- CG6569 (uncharacterized protein): (embryonic stage 13, RNA in situ); (embryonic stage 16, RNA in situ); 2 more
- CG6765: (embryonic stage 16, RNA in situ); (embryonic stage 14, RNA in situ); 2 more
- CG6847: (embryonic stage 15, RNA in situ); (embryonic stage 14, RNA in situ); 2 more
- CG6980: (embryonic stage 13, RNA in situ); (embryonic stage 15, RNA in situ); 2 more
- CG8303: (embryonic stage 15, RNA in situ); (embryonic stage 16, RNA in situ); 2 more
- CG8568 (uncharacterized protein): (embryonic stage 15, RNA in situ); (embryonic stage 16, RNA in situ); 2 more
- CG9008: (embryonic stage 16, RNA in situ); (embryonic stage 15, RNA in situ); 2 more
- CG9135: (embryonic stage 13, RNA in situ); (embryonic stage 15, RNA in situ); 2 more
- CG9717: (embryonic stage 13, RNA in situ); (embryonic stage 14, RNA in situ); 2 more
- chas: (embryonic stage 15, RNA in situ); (embryonic stage 14, RNA in situ); 2 more
- ChAT: (embryonic stage 15, RNA in situ); (embryonic stage 16, RNA in situ); 2 more
- chinmo: (embryonic stage 13, RNA in situ); (embryonic stage 16, RNA in situ); 2 more
- chn: (embryonic stage 13, RNA in situ); (embryonic stage 15, RNA in situ); 2 more
- ChT: (embryonic stage 13, RNA in situ); (embryonic stage 14, RNA in situ); 2 more
- comm: (embryonic stage 14, RNA in situ); (embryonic stage 15, RNA in situ); 2 more
- comm2: (embryonic stage 15, RNA in situ); (embryonic stage 16, RNA in situ); 2 more
- comt: (embryonic stage 16, RNA in situ); (embryonic stage 15, RNA in situ); 2 more
- Cp110: (embryonic stage 15, RNA in situ); (embryonic stage 13, RNA in situ); 2 more
- Cph (Chronophage): (embryonic stage 16, RNA in situ); (embryonic stage 14, RNA in situ); 2 more
- cpo: (embryonic stage 14, RNA in situ); (embryonic stage 13, RNA in situ); 2 more
- Cpr12A: (embryonic stage 14, RNA in situ); (embryonic stage 16, RNA in situ); 2 more
- Cpr62Bb: (embryonic stage 14, RNA in situ); (embryonic stage 13, RNA in situ); 2 more
- CRMP: (embryonic stage 15, RNA in situ); (embryonic stage 16, RNA in situ); 2 more
- ct: (embryonic stage 16, RNA in situ); (embryonic stage 13, RNA in situ); 2 more
- Ctns: (embryonic stage 13, RNA in situ); (embryonic stage 14, RNA in situ); 2 more
- CycA: (embryonic stage 13, RNA in situ); (embryonic stage 14, RNA in situ); 2 more
- Cyp6a13: (embryonic stage 16, RNA in situ); (embryonic stage 13, RNA in situ); 2 more
- cyr: (embryonic stage 16, RNA in situ); (embryonic stage 15, RNA in situ); 2 more
- dap: (embryonic stage 16, RNA in situ); (embryonic stage 14, RNA in situ); 2 more
- Dap160: (embryonic stage 14, RNA in situ); (embryonic stage 13, RNA in situ); 2 more
- dco: (embryonic stage 13, RNA in situ); (embryonic stage 14, RNA in situ); 2 more
- DCX-EMAP: (embryonic stage 16, RNA in situ); (embryonic stage 15, RNA in situ); 2 more
- Desat1: (embryonic stage 13, RNA in situ); (embryonic stage 14, RNA in situ); 2 more
- Dgk: (embryonic stage 13, RNA in situ); (embryonic stage 14, RNA in situ); 2 more
- Dll: (embryonic stage 13, RNA in situ); (embryonic stage 16, RNA in situ); 2 more
- Dnaaf5: (embryonic stage 14, RNA in situ); (embryonic stage 16, RNA in situ); 2 more
- Dnaaf6: (embryonic stage 16, RNA in situ); (embryonic stage 15, RNA in situ); 2 more
- dnd: (embryonic stage 15, RNA in situ); (embryonic stage 14, RNA in situ); 2 more
- dpn: (embryonic stage 13, RNA in situ); (embryonic stage 15, RNA in situ); 2 more
- dpr1: (embryonic stage 13, RNA in situ); (embryonic stage 14, RNA in situ); 2 more
- dpr12: (embryonic stage 16, RNA in situ); (embryonic stage 15, RNA in situ); 2 more
- Dus2: (embryonic stage 15, RNA in situ); (embryonic stage 16, RNA in situ); 2 more
- Dyrk2: (embryonic stage 13, RNA in situ); (embryonic stage 16, RNA in situ); 2 more
- e: (embryonic stage 15, RNA in situ); (embryonic stage 16, RNA in situ); 2 more
- E(spl)m2-BFM: (embryonic stage 15, RNA in situ); (embryonic stage 13, RNA in situ); 2 more
- E(spl)mbeta-HLH (Enhancer of split mbeta, helix-loop-helix): (embryonic stage 13, RNA in situ); (embryonic stage 15, RNA in situ); 2 more
- E5: (embryonic stage 16, RNA in situ); (embryonic stage 14, RNA in situ); 2 more
- Efhc1.2: (embryonic stage 14, RNA in situ); (embryonic stage 13, RNA in situ); 2 more
- Esp (Epidermal stripes and patches): (embryonic stage 16, RNA in situ); (embryonic stage 14, RNA in situ); 2 more
- Ets65A: (embryonic stage 15, RNA in situ); (embryonic stage 14, RNA in situ); 2 more
- eyg: (embryonic stage 16, RNA in situ); (embryonic stage 13, RNA in situ); 2 more
- eys: (embryonic stage 13, RNA in situ); (embryonic stage 16, RNA in situ); 2 more
- Flo1: (embryonic stage 15, RNA in situ); (embryonic stage 14, RNA in situ); 2 more
- fng: (embryonic stage 15, RNA in situ); (embryonic stage 16, RNA in situ); 2 more
- for: (embryonic stage 14, RNA in situ); (embryonic stage 13, RNA in situ); 2 more
- ft (fat): (embryonic stage 16, RNA in situ); (embryonic stage 14, RNA in situ); 2 more
- FucT6: (embryonic stage 16, RNA in situ); (embryonic stage 14, RNA in situ); 2 more
- Galphaq: (embryonic stage 14, RNA in situ); (embryonic stage 13, RNA in situ); 2 more
- Gapdh1: (embryonic stage 13, RNA in situ); (embryonic stage 16, RNA in situ); 2 more
- Gbeta13F: (embryonic stage 16, RNA in situ); (embryonic stage 15, RNA in situ); 2 more
- Gbeta5: (embryonic stage 16, RNA in situ); (embryonic stage 14, RNA in situ); 2 more
- Gcat: (embryonic stage 14, RNA in situ); (embryonic stage 16, RNA in situ); 2 more
- Gdi: (embryonic stage 13, RNA in situ); (embryonic stage 16, RNA in situ); 2 more
- geminin: (embryonic stage 13, RNA in situ); (embryonic stage 16, RNA in situ); 2 more
- Gfrl: (embryonic stage 15, in situ reporter) PMID:26053861; (embryonic stage 16, in situ reporter) PMID:26053861; 4 more
- Gsc: (embryonic stage 13, in situ reporter) PMID:26053861; (embryonic stage 17, in situ reporter) PMID:26053861; 6 more
- GstD1: (embryonic stage 15, RNA in situ); (embryonic stage 16, RNA in situ); 2 more
- gt: (embryonic stage 16, RNA in situ); (embryonic stage 13, RNA in situ); 2 more
- Hs3st-A: (embryonic stage 13, RNA in situ); (embryonic stage 14, RNA in situ); 2 more
- Hsp67Bc: (embryonic stage 13, RNA in situ); (embryonic stage 14, RNA in situ); 2 more
- Hsp83: (embryonic stage 15, RNA in situ); (embryonic stage 14, RNA in situ); 2 more
- igl: (embryonic stage 13, RNA in situ); (embryonic stage 16, RNA in situ); 2 more
- ihog: (embryonic stage 14, RNA in situ); (embryonic stage 16, RNA in situ); 2 more
- ImpE2 (Ecdysone-inducible gene E2): (embryonic stage 16, RNA in situ); (embryonic stage 13, RNA in situ); 2 more
- ImpL2: (embryonic stage 13, RNA in situ); (embryonic stage 16, RNA in situ); 2 more
- inaE: (embryonic stage 13, RNA in situ); (embryonic stage 14, RNA in situ); 2 more
- Ir25a: (embryonic stage 15, RNA in situ); (embryonic stage 16, RNA in situ); 2 more
- Ir93a: (embryonic stage 13, RNA in situ); (embryonic stage 15, RNA in situ); 2 more
- jef (jet fuel): (embryonic stage 14, RNA in situ); (embryonic stage 16, RNA in situ); 2 more
- Jupiter: (embryonic stage 16, RNA in situ); (embryonic stage 14, RNA in situ); 2 more
- kat-60L1: (embryonic stage 13, RNA in situ); (embryonic stage 16, RNA in situ); 2 more
- Klc: (embryonic stage 15, RNA in situ); (embryonic stage 13, RNA in situ); 2 more
- Klp61F: (embryonic stage 15, RNA in situ); (embryonic stage 14, RNA in situ); 2 more
- Klp67A: (embryonic stage 14, RNA in situ); (embryonic stage 13, RNA in situ); 2 more
- Klp68D: (embryonic stage 15, RNA in situ); (embryonic stage 14, RNA in situ); 2 more
- kn: (embryonic stage 15, RNA in situ); (embryonic stage 13, RNA in situ); 2 more
- knrl: (embryonic stage 15, RNA in situ); (embryonic stage 14, RNA in situ); 2 more
- Kr: (embryonic stage 16, RNA in situ); (embryonic stage 13, RNA in situ); 2 more
- Kr-h1: (embryonic stage 14, RNA in situ); (embryonic stage 13, RNA in situ); 2 more
- kraken: (embryonic stage 16, RNA in situ); (embryonic stage 15, RNA in situ); 2 more
- ktub: (embryonic stage 13, RNA in situ); (embryonic stage 15, RNA in situ); 2 more
- l(3)neo38: (embryonic stage 16, RNA in situ); (embryonic stage 14, RNA in situ); 2 more
- lbl: (embryonic stage 15, RNA in situ); (embryonic stage 13, RNA in situ); 2 more
- lbm: (embryonic stage 14, RNA in situ); (embryonic stage 13, RNA in situ); 2 more
- link: (embryonic stage 15, RNA in situ); (embryonic stage 16, RNA in situ); 2 more
- Lkr: (embryonic stage 13, RNA in situ); (embryonic stage 15, RNA in situ); 2 more
- loco: (embryonic stage 15, RNA in situ); (embryonic stage 14, RNA in situ); 2 more
- lola: (embryonic stage 16, RNA in situ); (embryonic stage 13, RNA in situ); 2 more
- loqs: (embryonic stage 14, RNA in situ); (embryonic stage 16, RNA in situ); 2 more
- lov: (embryonic stage 14, RNA in situ); (embryonic stage 16, RNA in situ); 2 more
- Meltrin: (embryonic stage 14, RNA in situ); (embryonic stage 16, RNA in situ); 2 more
- mid: (embryonic stage 14, RNA in situ); (embryonic stage 16, RNA in situ); 2 more
- mir-279: (embryonic stage 13, RNA in situ) PMID:16330759
- mira: (embryonic stage 13, RNA in situ); (embryonic stage 15, RNA in situ); 2 more
- mspo: (embryonic stage 15, RNA in situ); (embryonic stage 13, RNA in situ); 2 more
- Msr-110: (embryonic stage 14, RNA in situ); (embryonic stage 16, RNA in situ); 2 more
- Myo61F: (embryonic stage 13, RNA in situ); (embryonic stage 16, RNA in situ); 2 more
- Naam: (embryonic stage 15, RNA in situ); (embryonic stage 14, RNA in situ); 2 more
- nAChRbeta3: (embryonic stage 14, RNA in situ); (embryonic stage 15, RNA in situ); 2 more
- Ndae1: (embryonic stage 14, RNA in situ); (embryonic stage 15, RNA in situ); 2 more
- nerfin-1: (embryonic stage 13, RNA in situ); (embryonic stage 14, RNA in situ); 2 more
- ninaC: (embryonic stage 13, RNA in situ); (embryonic stage 14, RNA in situ); 2 more
- nmo (nemo): (embryonic stage 13, RNA in situ); (embryonic stage 16, RNA in situ); 2 more
- nompA: (embryonic stage 13, RNA in situ); (embryonic stage 15, RNA in situ); 2 more
- Nrg: (embryonic stage 16, RNA in situ); (embryonic stage 13, RNA in situ); 2 more
- nrv3: (embryonic stage 14, RNA in situ); (embryonic stage 15, RNA in situ); 2 more
- NtR: (embryonic stage 15, RNA in situ); (embryonic stage 16, RNA in situ); 2 more
- nudC: (embryonic stage 16, RNA in situ); (embryonic stage 14, RNA in situ); 2 more
- nw: (embryonic stage 14, RNA in situ); (embryonic stage 16, RNA in situ); 2 more
- nyo: (embryonic stage 16, RNA in situ); (embryonic stage 13, RNA in situ); 2 more
- Octbeta1R: (embryonic stage 16, RNA in situ); (embryonic stage 15, RNA in situ); 2 more
- Optix: (embryonic stage 14, RNA in situ); (embryonic stage 13, RNA in situ); 2 more
- pdm2: (embryonic stage 13, RNA in situ); (embryonic stage 16, RNA in situ); 2 more
- peb: (embryonic stage 15, RNA in situ); (embryonic stage 14, RNA in situ); 2 more
- Phk-3: (embryonic stage 14, RNA in situ); (embryonic stage 13, RNA in situ); 2 more
- Pif1A: (embryonic stage 16, RNA in situ); (embryonic stage 14, RNA in situ); 2 more
- pot: (embryonic stage 15, RNA in situ); (embryonic stage 14, RNA in situ); 2 more
- Poxn (Pox neuro): (embryonic stage 16, RNA in situ); (embryonic stage 13, RNA in situ); 2 more
- ppk: (embryonic stage 13, RNA in situ); (embryonic stage 16, RNA in situ); 2 more
- pros: (embryonic stage 16, RNA in situ); (embryonic stage 13, RNA in situ); 2 more
- Pxn: (embryonic stage 16, RNA in situ); (embryonic stage 13, RNA in situ); 2 more
- qtc: (embryonic stage 14, RNA in situ); (embryonic stage 13, RNA in situ); 2 more
- Rab2: (embryonic stage 14, RNA in situ); (embryonic stage 13, RNA in situ); 2 more
- Rab3: (embryonic stage 14, RNA in situ); (embryonic stage 15, RNA in situ); 2 more
- rau: (embryonic stage 13, RNA in situ); (embryonic stage 15, RNA in situ); 2 more
- Reg-5 (Rhythmically expressed gene 5): (embryonic stage 15, RNA in situ); (embryonic stage 13, RNA in situ); 2 more
- repo (reversed polarity): (embryonic stage 16, RNA in situ); (embryonic stage 13, RNA in situ); 2 more
- Rfx: (embryonic stage 13, RNA in situ); (embryonic stage 15, RNA in situ); 2 more
- Rop: (embryonic stage 13, RNA in situ); (embryonic stage 14, RNA in situ); 2 more
- Rsph3: (embryonic stage 15, RNA in situ); (embryonic stage 14, RNA in situ); 2 more
- ru: (embryonic stage 16, RNA in situ); (embryonic stage 15, RNA in situ); 2 more
- santa-maria (scavenger receptor acting in neural tissue and majority of rhodopsin is absent): (embryonic stage 14, RNA in situ); (embryonic stage 15, RNA in situ); 2 more
- Scgalpha: (embryonic stage 14, RNA in situ); (embryonic stage 13, RNA in situ); 2 more
- scrt: (embryonic stage 16, RNA in situ); (embryonic stage 15, RNA in situ); 2 more
- Sema5c: (embryonic stage 15, RNA in situ); (embryonic stage 16, RNA in situ); 2 more
- sgl: (embryonic stage 16, RNA in situ); (embryonic stage 15, RNA in situ); 2 more
- shg: (embryonic stage 15, RNA in situ); (embryonic stage 13, RNA in situ); 2 more
- sick: (embryonic stage 16, RNA in situ); (embryonic stage 15, RNA in situ); 2 more
- Skel: (embryonic stage 16, RNA in situ); (embryonic stage 14, RNA in situ); 2 more
- slow: (embryonic stage 15, RNA in situ); (embryonic stage 16, RNA in situ); 2 more
- slp1 (sloppy paired 1): (embryonic stage 14, RNA in situ); (embryonic stage 15, RNA in situ); 2 more
- sna: (embryonic stage 14, RNA in situ); (embryonic stage 13, RNA in situ); 2 more
- sosie: (embryonic stage 15, RNA in situ); (embryonic stage 16, RNA in situ); 2 more
- Sox15: (embryonic stage 14, RNA in situ); (embryonic stage 15, RNA in situ); 2 more
- SP555 (SP555): (embryonic stage 16, RNA in situ); (embryonic stage 14, RNA in situ); 2 more
- spi: (embryonic stage 15, RNA in situ); (embryonic stage 14, RNA in situ); 2 more
- spir (spire): (embryonic stage 14, RNA in situ); (embryonic stage 13, RNA in situ); 2 more
- stan: (embryonic stage 13, RNA in situ); (embryonic stage 16, RNA in situ); 2 more
- sti: (embryonic stage 16, RNA in situ); (embryonic stage 13, RNA in situ); 2 more
- Su(H): (embryonic stage 13, RNA in situ); (embryonic stage 14, RNA in situ); 2 more
- Sulf1 (Sulfated): (embryonic stage 14, RNA in situ); (embryonic stage 15, RNA in situ); 2 more
- Swim: (embryonic stage 13, RNA in situ); (embryonic stage 14, RNA in situ); 2 more
- Syt4: (embryonic stage 15, RNA in situ); (embryonic stage 13, RNA in situ); 2 more
- Tektin-A: (embryonic stage 15, RNA in situ); (embryonic stage 16, RNA in situ); 2 more
- Tektin-C (Tektin C): (embryonic stage 15, RNA in situ); (embryonic stage 16, RNA in situ); 2 more
- tgo: (embryonic stage 14, RNA in situ); (embryonic stage 15, RNA in situ); 2 more
- tipE (temperature-induced paralytic E): (embryonic stage 16, RNA in situ); (embryonic stage 15, RNA in situ); 2 more
- tmod: (embryonic stage 13, RNA in situ); (embryonic stage 16, RNA in situ); 2 more
- Tmtc3: (embryonic stage 14, RNA in situ); (embryonic stage 16, RNA in situ); 2 more
- toc: (embryonic stage 14, RNA in situ); (embryonic stage 16, RNA in situ); 2 more
- toe: (embryonic stage 14, RNA in situ); (embryonic stage 16, RNA in situ); 2 more
- TP53INP: (embryonic stage 16, RNA in situ); (embryonic stage 14, RNA in situ); 2 more
- Traf4: (embryonic stage 14, RNA in situ); (embryonic stage 13, RNA in situ); 2 more
- Tsp42Ea: (embryonic stage 14, RNA in situ); (embryonic stage 15, RNA in situ); 2 more
- Tsp42Ef: (embryonic stage 14, RNA in situ); (embryonic stage 13, RNA in situ); 2 more
- TTLL5: (embryonic stage 16, RNA in situ); (embryonic stage 13, RNA in situ); 2 more
- twi (twist): (embryonic stage 17, in situ reporter) PMID:26053861; (embryonic stage 16, in situ reporter) PMID:26053861; 6 more
- twz: (embryonic stage 15, RNA in situ); (embryonic stage 16, RNA in situ); 2 more
- Ude: (embryonic stage 13, RNA in situ); (embryonic stage 15, RNA in situ); 2 more
- ush: (embryonic stage 16, RNA in situ); (embryonic stage 14, RNA in situ); 2 more
- wg: (embryonic stage 15, RNA in situ); (embryonic stage 16, RNA in situ); 2 more
- Wnt4: (embryonic stage 16, RNA in situ); (embryonic stage 14, RNA in situ); 2 more
- yellow-b: (embryonic stage 15, RNA in situ); (embryonic stage 14, RNA in situ); 2 more
- Zn72D: (embryonic stage 13, RNA in situ); (embryonic stage 16, RNA in situ); 2 more
